stimulatory C-type lectin receptor signaling pathway (GO:0002223)
Mus musculus, miEAA, GO Annotations indirect mature

microRNAs (5):
mmu-miR-124-3p, mmu-miR-1927, mmu-miR-3103-3p, mmu-miR-3473c, mmu-miR-684
